Organism: Mus musculus
Source: MSigDB 2026.2.Mm, GO biological process

Members (28):
Bcl6, Cd36, Cd74, Cuedc2, Ddx1, Ddx21, Dhx36, Fcer1g, Hmox1, Irak3, Kit, Laptm5, Mavs, Mif, Nr4a3, Plcg2, Rigi, Rtn4, Sema7a, Sirt1, Spon2, Tgfb1, Tgfb2, Tgfb3, Ticam1,
Tlr2, Tlr4, Wnt5a

Gene set: GOBP_MYELOID_LEUKOCYTE_CYTOKINE_PRODUCTION
myeloid leukocyte cytokine production
Exact source: GO:0061082
